microRNA set: C4orf45
Species: Homo sapiens
Database: miEAA, miRTarBase mature

microRNAs (1):
hsa-miR-335-5p
